Organism: Homo sapiens
Source: GTRD 20.06 (part 8 of 14)
Method: at least one ChIP-seq meta-cluster of the factor in the promoter, -1000 to +100 bp from the transcription start site

Bound genes, continued:
ENSG00000279011, ENSG00000279014, ENSG00000279019, ENSG00000279021, ENSG00000279022, ENSG00000279023, ENSG00000279029, ENSG00000279032, ENSG00000279035, ENSG00000279036, ENSG00000279040, ENSG00000279044, ENSG00000279048, ENSG00000279059, ENSG00000279061, ENSG00000279063, ENSG00000279065, ENSG00000279066, ENSG00000279067, ENSG00000279069, ENSG00000279073, ENSG00000279075, ENSG00000279077, ENSG00000279083, ENSG00000279086,
ENSG00000279089, ENSG00000279093, ENSG00000279096, ENSG00000279097, ENSG00000279100, ENSG00000279106, ENSG00000279109, ENSG00000279114, ENSG00000279117, ENSG00000279119, ENSG00000279121, ENSG00000279122, ENSG00000279125, ENSG00000279126, ENSG00000279128, ENSG00000279131, ENSG00000279136, ENSG00000279137, ENSG00000279138, ENSG00000279140, ENSG00000279143, ENSG00000279152, ENSG00000279153, ENSG00000279155, ENSG00000279157,
ENSG00000279160, ENSG00000279161, ENSG00000279162, ENSG00000279164, ENSG00000279166, ENSG00000279171, ENSG00000279172, ENSG00000279173, ENSG00000279174, ENSG00000279176, ENSG00000279179, ENSG00000279181, ENSG00000279184, ENSG00000279187, ENSG00000279193, ENSG00000279197, ENSG00000279198, ENSG00000279201, ENSG00000279204, ENSG00000279205, ENSG00000279212, ENSG00000279218, ENSG00000279220, ENSG00000279221, ENSG00000279222,
ENSG00000279223, ENSG00000279227, ENSG00000279229, ENSG00000279233, ENSG00000279235, ENSG00000279237, ENSG00000279243, ENSG00000279255, ENSG00000279257, ENSG00000279259, ENSG00000279265, ENSG00000279273, ENSG00000279277, ENSG00000279281, ENSG00000279283, ENSG00000279289, ENSG00000279296, ENSG00000279300, ENSG00000279302, ENSG00000279306, ENSG00000279320, ENSG00000279322, ENSG00000279326, ENSG00000279329, ENSG00000279334,
ENSG00000279336, ENSG00000279339, ENSG00000279340, ENSG00000279344, ENSG00000279348, ENSG00000279354, ENSG00000279361, ENSG00000279363, ENSG00000279364, ENSG00000279368, ENSG00000279369, ENSG00000279372, ENSG00000279374, ENSG00000279377, ENSG00000279382, ENSG00000279387, ENSG00000279390, ENSG00000279392, ENSG00000279393, ENSG00000279394, ENSG00000279396, ENSG00000279397, ENSG00000279403, ENSG00000279406, ENSG00000279407,
ENSG00000279409, ENSG00000279410, ENSG00000279412, ENSG00000279414, ENSG00000279419, ENSG00000279421, ENSG00000279422, ENSG00000279423, ENSG00000279428, ENSG00000279430, ENSG00000279431, ENSG00000279437, ENSG00000279439, ENSG00000279441, ENSG00000279443, ENSG00000279444, ENSG00000279446, ENSG00000279447, ENSG00000279450, ENSG00000279453, ENSG00000279455, ENSG00000279459, ENSG00000279462, ENSG00000279465, ENSG00000279466,
ENSG00000279472, ENSG00000279475, ENSG00000279478, ENSG00000279480, ENSG00000279482, ENSG00000279484, ENSG00000279487, ENSG00000279489, ENSG00000279491, ENSG00000279495, ENSG00000279500, ENSG00000279503, ENSG00000279504, ENSG00000279509, ENSG00000279520, ENSG00000279527, ENSG00000279536, ENSG00000279539, ENSG00000279541, ENSG00000279549, ENSG00000279557, ENSG00000279565, ENSG00000279572, ENSG00000279581, ENSG00000279584,
ENSG00000279587, ENSG00000279588, ENSG00000279589, ENSG00000279590, ENSG00000279591, ENSG00000279593, ENSG00000279598, ENSG00000279599, ENSG00000279601, ENSG00000279602, ENSG00000279605, ENSG00000279609, ENSG00000279610, ENSG00000279611, ENSG00000279613, ENSG00000279617, ENSG00000279619, ENSG00000279620, ENSG00000279621, ENSG00000279629, ENSG00000279631, ENSG00000279637, ENSG00000279641, ENSG00000279646, ENSG00000279649,
ENSG00000279653, ENSG00000279656, ENSG00000279673, ENSG00000279678, ENSG00000279679, ENSG00000279686, ENSG00000279689, ENSG00000279690, ENSG00000279691, ENSG00000279692, ENSG00000279693, ENSG00000279698, ENSG00000279699, ENSG00000279703, ENSG00000279704, ENSG00000279705, ENSG00000279708, ENSG00000279711, ENSG00000279713, ENSG00000279716, ENSG00000279719, ENSG00000279724, ENSG00000279725, ENSG00000279730, ENSG00000279737,
ENSG00000279739, ENSG00000279742, ENSG00000279744, ENSG00000279747, ENSG00000279748, ENSG00000279752, ENSG00000279753, ENSG00000279757, ENSG00000279764, ENSG00000279766, ENSG00000279767, ENSG00000279768, ENSG00000279775, ENSG00000279781, ENSG00000279785, ENSG00000279790, ENSG00000279791, ENSG00000279792, ENSG00000279796, ENSG00000279799, ENSG00000279803, ENSG00000279806, ENSG00000279807, ENSG00000279809, ENSG00000279811,
ENSG00000279813, ENSG00000279814, ENSG00000279819, ENSG00000279821, ENSG00000279822, ENSG00000279824, ENSG00000279827, ENSG00000279833, ENSG00000279837, ENSG00000279839, ENSG00000279840, ENSG00000279841, ENSG00000279845, ENSG00000279852, ENSG00000279853, ENSG00000279858, ENSG00000279859, ENSG00000279860, ENSG00000279861, ENSG00000279862, ENSG00000279865, ENSG00000279875, ENSG00000279877, ENSG00000279878, ENSG00000279879,
ENSG00000279884, ENSG00000279886, ENSG00000279887, ENSG00000279889, ENSG00000279892, ENSG00000279901, ENSG00000279904, ENSG00000279905, ENSG00000279906, ENSG00000279907, ENSG00000279908, ENSG00000279913, ENSG00000279917, ENSG00000279919, ENSG00000279926, ENSG00000279929, ENSG00000279930, ENSG00000279933, ENSG00000279935, ENSG00000279939, ENSG00000279940, ENSG00000279942, ENSG00000279951, ENSG00000279953, ENSG00000279956,
ENSG00000279957, ENSG00000279959, ENSG00000279964, ENSG00000279977, ENSG00000279981, ENSG00000279982, ENSG00000279983, ENSG00000279985, ENSG00000279986, ENSG00000279988, ENSG00000279989, ENSG00000279992, ENSG00000279993, ENSG00000280000, ENSG00000280003, ENSG00000280004, ENSG00000280010, ENSG00000280014, ENSG00000280015, ENSG00000280022, ENSG00000280028, ENSG00000280032, ENSG00000280035, ENSG00000280040, ENSG00000280046,
ENSG00000280050, ENSG00000280053, ENSG00000280059, ENSG00000280061, ENSG00000280062, ENSG00000280082, ENSG00000280086, ENSG00000280087, ENSG00000280089, ENSG00000280097, ENSG00000280098, ENSG00000280104, ENSG00000280105, ENSG00000280116, ENSG00000280117, ENSG00000280121, ENSG00000280122, ENSG00000280127, ENSG00000280129, ENSG00000280132, ENSG00000280134, ENSG00000280135, ENSG00000280138, ENSG00000280139, ENSG00000280140,
ENSG00000280143, ENSG00000280148, ENSG00000280149, ENSG00000280152, ENSG00000280153, ENSG00000280155, ENSG00000280161, ENSG00000280162, ENSG00000280163, ENSG00000280167, ENSG00000280168, ENSG00000280177, ENSG00000280178, ENSG00000280182, ENSG00000280186, ENSG00000280187, ENSG00000280194, ENSG00000280196, ENSG00000280202, ENSG00000280205, ENSG00000280211, ENSG00000280212, ENSG00000280214, ENSG00000280215, ENSG00000280217,
ENSG00000280220, ENSG00000280221, ENSG00000280222, ENSG00000280225, ENSG00000280229, ENSG00000280232, ENSG00000280233, ENSG00000280240, ENSG00000280242, ENSG00000280247, ENSG00000280248, ENSG00000280254, ENSG00000280255, ENSG00000280257, ENSG00000280260, ENSG00000280262, ENSG00000280266, ENSG00000280270, ENSG00000280276, ENSG00000280277, ENSG00000280285, ENSG00000280287, ENSG00000280288, ENSG00000280295, ENSG00000280299,
ENSG00000280300, ENSG00000280302, ENSG00000280303, ENSG00000280304, ENSG00000280311, ENSG00000280312, ENSG00000280319, ENSG00000280320, ENSG00000280325, ENSG00000280326, ENSG00000280331, ENSG00000280332, ENSG00000280333, ENSG00000280338, ENSG00000280345, ENSG00000280347, ENSG00000280351, ENSG00000280354, ENSG00000280355, ENSG00000280356, ENSG00000280362, ENSG00000280363, ENSG00000280364, ENSG00000280367, ENSG00000280373,
ENSG00000280376, ENSG00000280389, ENSG00000280392, ENSG00000280394, ENSG00000280400, ENSG00000280401, ENSG00000280407, ENSG00000280408, ENSG00000280412, ENSG00000280414, ENSG00000280416, ENSG00000280417, ENSG00000280422, ENSG00000280423, ENSG00000280426, ENSG00000280440, ENSG00000280444, ENSG00000280446, ENSG00000280449, ENSG00000280454, ENSG00000280473, ENSG00000280485, ENSG00000280494, ENSG00000280530, ENSG00000280537,
ENSG00000280560, ENSG00000280571, ENSG00000280575, ENSG00000280603, ENSG00000280607, ENSG00000280665, ENSG00000280671, ENSG00000280675, ENSG00000280683, ENSG00000280711, ENSG00000280717, ENSG00000280734, ENSG00000280744, ENSG00000280778, ENSG00000280828, ENSG00000280850, ENSG00000280852, ENSG00000280890, ENSG00000280893, ENSG00000280916, ENSG00000280959, ENSG00000280968, ENSG00000280987, ENSG00000280991, ENSG00000281010,
ENSG00000281039, ENSG00000281079, ENSG00000281126, ENSG00000281162, ENSG00000281192, ENSG00000281205, ENSG00000281273, ENSG00000281311, ENSG00000281331, ENSG00000281348, ENSG00000281420, ENSG00000281490, ENSG00000281501, ENSG00000281527, ENSG00000281548, ENSG00000281566, ENSG00000281571, ENSG00000281602, ENSG00000281608, ENSG00000281613, ENSG00000281620, ENSG00000281635, ENSG00000281641, ENSG00000281655, ENSG00000281656,
ENSG00000281657, ENSG00000281676, ENSG00000281741, ENSG00000281760, ENSG00000281769, ENSG00000281808, ENSG00000281873, ENSG00000281880, ENSG00000281883, ENSG00000281937, ENSG00000281938, ENSG00000282097, ENSG00000282199, ENSG00000282206, ENSG00000282278, ENSG00000282327, ENSG00000282381, ENSG00000282413, ENSG00000282432, ENSG00000282501, ENSG00000282502, ENSG00000282527, ENSG00000282682, ENSG00000282718, ENSG00000282728,
ENSG00000282742, ENSG00000282827, ENSG00000282836, ENSG00000282840, ENSG00000282855, ENSG00000282870, ENSG00000282890, ENSG00000282907, ENSG00000282912, ENSG00000282933, ENSG00000282940, ENSG00000282950, ENSG00000282968, ENSG00000282975, ENSG00000282978, ENSG00000282988, ENSG00000282993, ENSG00000282995, ENSG00000282996, ENSG00000283000, ENSG00000283010, ENSG00000283016, ENSG00000283023, ENSG00000283043, ENSG00000283057,
ENSG00000283064, ENSG00000283065, ENSG00000283084, ENSG00000283097, ENSG00000283108, ENSG00000283117, ENSG00000283123, ENSG00000283133, ENSG00000283138, ENSG00000283141, ENSG00000283142, ENSG00000283143, ENSG00000283147, ENSG00000283151, ENSG00000283155, ENSG00000283156, ENSG00000283162, ENSG00000283179, ENSG00000283182, ENSG00000283186, ENSG00000283187, ENSG00000283189, ENSG00000283196, ENSG00000283197, ENSG00000283198,
ENSG00000283201, ENSG00000283202, ENSG00000283208, ENSG00000283219, ENSG00000283220, ENSG00000283224, ENSG00000283228, ENSG00000283229, ENSG00000283233, ENSG00000283234, ENSG00000283245, ENSG00000283251, ENSG00000283253, ENSG00000283263, ENSG00000283269, ENSG00000283270, ENSG00000283277, ENSG00000283285, ENSG00000283294, ENSG00000283299, ENSG00000283316, ENSG00000283321, ENSG00000283328, ENSG00000283331, ENSG00000283332,
ENSG00000283339, ENSG00000283342, ENSG00000283352, ENSG00000283355, ENSG00000283366, ENSG00000283367, ENSG00000283393, ENSG00000283396, ENSG00000283403, ENSG00000283411, ENSG00000283422, ENSG00000283430, ENSG00000283440, ENSG00000283445, ENSG00000283452, ENSG00000283460, ENSG00000283467, ENSG00000283483, ENSG00000283485, ENSG00000283494, ENSG00000283511, ENSG00000283515, ENSG00000283518, ENSG00000283525, ENSG00000283528,
ENSG00000283529, ENSG00000283535, ENSG00000283549, ENSG00000283553, ENSG00000283554, ENSG00000283557, ENSG00000283563, ENSG00000283580, ENSG00000283586, ENSG00000283590, ENSG00000283602, ENSG00000283618, ENSG00000283619, ENSG00000283620, ENSG00000283623, ENSG00000283627, ENSG00000283635, ENSG00000283653, ENSG00000283663, ENSG00000283669, ENSG00000283686, ENTPD1, ENTPD1-AS1, ENTPD2, ENTPD3,
ENTPD3-AS1, ENTPD4, ENTPD5, ENTPD6, ENTPD7, ENTPD8, ENTR1, ENTREP1, ENTREP2, ENTREP3, ENY2, EOGT, EOLA1, EOLA1-DT, EOLA2, EOLA2-DT, EOMES, EP300, EP300-AS1, EP400, EP400P1, EPAS1, EPB41, EPB41L1, EPB41L2,
EPB41L3, EPB41L4A, EPB41L4A-AS3, EPB41L4A-DT, EPB41L4B, EPB41L5, EPB42, EPC1, EPC1-AS1, EPC2, EPCAM, EPCIP, EPCIP-AS1, EPDR1, EPG5, EPGN, EPHA1, EPHA1-AS1, EPHA10, EPHA2, EPHA3, EPHA4, EPHA5, EPHA5-AS1, EPHA6,
EPHA7, EPHB1, EPHB2, EPHB3, EPHB4, EPHB6, EPHX1, EPHX2, EPHX3, EPHX4, EPIST, EPM2A, EPM2A-DT, EPM2AIP1, EPN1, EPN2, EPN2-AS1, EPN3, EPO, EPOP, EPOR, EPPK1, EPRS1, EPS15, EPS15-AS1,
EPS15L1, EPS8, EPS8L1, EPS8L2, EPS8L3, EPSTI1, EPX, ERAL1, ERAP1, ERAP2, ERAS, ERBB2, ERBB3, ERBB4, ERBIN, ERC1, ERC2, ERC2-IT1, ERCC1, ERCC2, ERCC3, ERCC4, ERCC5, ERCC6, ERCC6L,
ERCC6L2, ERCC6L2-AS1, ERCC8, EREG, ERF, ERFE, ERFL, ERG, ERG28, ERGIC1, ERGIC2, ERGIC3, ERH, ERI1, ERI2, ERI3, ERICH1, ERICH3, ERICH4, ERICH5, ERICH6, ERICH6-AS1, ERICH6B, ERLEC1, ERLIN1,
ERLIN2, ERLN, ERMAP, ERMARD, ERMN, ERMP1, ERN1, ERN2, ERO1A, ERO1B, ERP27, ERP29, ERP44, ERRFI1, ERV3-1, ERVE-5, ERVFC1, ERVFRD-1, ERVH48-1, ERVK3-1, ERVMER34-1, ERVW-1, ESAM, ESAM-AS1, ESCO1,
ESCO2, ESD, ESF1, ESM1, ESPL1, ESPN, ESPNL, ESR1, ESR2, ESRP1, ESRP2, ESRRA, ESRRB, ESRRG, ESS2, ESX1, ESYT1, ESYT2, ESYT3, ETAA1, ETF1, ETFA, ETFB, ETFBKMT, ETFDH,
ETFRF1, ETFRF1P1, ETHE1, ETNK1, ETNK1-DT, ETNK2, ETNPPL, ETS1, ETS1-AS1, ETS2, ETV1, ETV2, ETV3, ETV3L, ETV4, ETV5, ETV6, ETV7, EVA1A, EVA1A-AS, EVA1B, EVA1C, EVC, EVC2, EVI2A,
EVI2B, EVI5, EVI5L, EVL, EVPL, EVPLL, EVX1, EVX1-AS, EWSAT1, EWSR1, EWSR1P2, EXD1, EXD2, EXD3, EXO1, EXO5, EXOC1, EXOC1L, EXOC2, EXOC3, EXOC3L1, EXOC3L2, EXOC3L4, EXOC4, EXOC5,
EXOC5P1, EXOC6, EXOC6B, EXOC7, EXOC8, EXOG, EXOSC1, EXOSC10, EXOSC2, EXOSC3, EXOSC4, EXOSC5, EXOSC6, EXOSC7, EXOSC8, EXOSC8P1, EXOSC9, EXPH5, EXT1, EXT2, EXTL1, EXTL2, EXTL3, EXTL3-AS1, EYA1,
EYA2, EYA3, EYA4, EYS, EZH1, EZH2, EZR, EZR-AS1, F10, F10-AS1, F11-AS1, F11R, F12, F13A1, F2, F2R, F2RL1, F2RL2, F2RL3, F3, F5, F7, F8, FA2H, FAABTP,
FAAH, FAAP100, FAAP20, FAAP24, FABP3, FABP4, FABP5, FABP5P3, FABP5P5, FABP6, FABP9, FADD, FADS1, FADS2, FADS3, FADS6, FAF1, FAF2, FAH, FAHD1, FAHD2A, FAHD2B, FAIM, FAIM2, FALEC,
FAM107A, FAM107B, FAM110A, FAM110B, FAM110C, FAM111A, FAM111A-DT, FAM111B, FAM114A1, FAM114A2, FAM117A, FAM117B, FAM120A, FAM120AOS, FAM120B, FAM120C, FAM124A, FAM124B, FAM131A, FAM131B, FAM131B-AS2, FAM131C, FAM131C2P, FAM133A, FAM133B,
FAM133EP, FAM133FP, FAM133GP, FAM135A, FAM135A-AS1, FAM135B, FAM13A, FAM13B, FAM13C, FAM149A, FAM149B1, FAM149B1P1, FAM149DP, FAM151B, FAM151B-DT, FAM153CP, FAM156A, FAM157A, FAM157D, FAM161A, FAM161B, FAM162A, FAM162B, FAM163B, FAM167A,
FAM167A-AS1, FAM168A, FAM168B, FAM169A, FAM169BP, FAM170B-AS1, FAM171A1, FAM171A2, FAM171B, FAM174A, FAM174A-DT, FAM174B, FAM174C, FAM177B, FAM178B, FAM180A, FAM180B, FAM181A, FAM181A-AS1, FAM181B, FAM184A, FAM184B, FAM185A, FAM186B, FAM187A,
FAM187B, FAM193A, FAM193B, FAM194C, FAM197Y6, FAM199X, FAM204A, FAM204CP, FAM209A, FAM20A, FAM20B, FAM20C, FAM215A, FAM216A, FAM216B, FAM217A, FAM217B, FAM218A, FAM219A, FAM219B, FAM21EP, FAM220A, FAM221A, FAM221B, FAM222A,
FAM222A-AS1, FAM222B, FAM225A, FAM225B, FAM227A, FAM227B, FAM228A, FAM228B, FAM229A, FAM229B, FAM230C, FAM234A, FAM234B, FAM237A, FAM237B, FAM239C, FAM240C, FAM241A, FAM241B, FAM242A, FAM24B, FAM25A, FAM25BP, FAM25EP, FAM25G,
FAM27C, FAM30A, FAM32A, FAM3A, FAM3B, FAM3C, FAM3D, FAM3D-AS1, FAM41C, FAM43A, FAM43B, FAM47A, FAM47B, FAM47E, FAM47E-STBD1, FAM50A, FAM50B, FAM53A, FAM53B, FAM53B-AS1, FAM66B, FAM66C, FAM76A, FAM76B, FAM78A,
FAM78B, FAM81A, FAM81B, FAM86B1, FAM86B2, FAM86B3P, FAM86C1P, FAM86C2P, FAM86DP, FAM86EP, FAM86FP, FAM86GP, FAM86HP, FAM86JP, FAM86KP, FAM86LP, FAM86MP, FAM87A, FAM87B, FAM88B, FAM89A, FAM89B, FAM8A1, FAM90A1, FAM91A1,
FAM99B, FAM9A, FAM9B, FAN1, FANCA, FANCB, FANCD2, FANCD2OS, FANCE, FANCG, FANCI, FANCL, FANCM, FANK1, FANK1-AS1, FAP, FAR1, FAR2, FAR2-AS1, FAR2P2, FAR2P3, FARP1, FARP2, FARS2, FARS2-AS1,
FARS2-AS2, FARSA, FARSA-AS1, FARSB, FAS, FASN, FASTK, FASTKD1, FASTKD2, FASTKD3, FASTKD4, FASTKD5, FAT1, FAT2, FAT3, FAT4, FAU, FAUP3, FAUP4, FAXC, FAXDC2, FBF1, FBH1, FBL, FBLIM1,
FBLL1, FBLN1, FBLN2, FBLN5, FBLN7, FBN1, FBN1-DT, FBN2, FBN3, FBP1, FBP2P1, FBRS, FBRSL1, FBXL12, FBXL13, FBXL14, FBXL15, FBXL16, FBXL17, FBXL18, FBXL19, FBXL19-AS1, FBXL2, FBXL20, FBXL22,
FBXL3, FBXL4, FBXL5, FBXL6, FBXL7, FBXL8, FBXL9P, FBXO10, FBXO11, FBXO15, FBXO16, FBXO17, FBXO2, FBXO21, FBXO22, FBXO24, FBXO25, FBXO27, FBXO28, FBXO3, FBXO30, FBXO31, FBXO32, FBXO33, FBXO34,
FBXO34-AS1, FBXO36, FBXO38, FBXO39, FBXO4, FBXO41, FBXO42, FBXO43, FBXO44, FBXO45, FBXO46, FBXO47, FBXO48, FBXO5, FBXO6, FBXO7, FBXO8, FBXO9, FBXW10B, FBXW11, FBXW11P1, FBXW2, FBXW4, FBXW4P1, FBXW5,
FBXW7, FBXW8, FBXW9, FCAMR, FCAR, FCER1A, FCER1G, FCER2, FCF1, FCF1P3, FCF1P4, FCGR1A, FCGR1BP, FCGR1CP, FCGR2A, FCGR3A, FCGRT, FCHO1, FCHO2, FCHSD1, FCHSD2, FCMR, FCN1, FCN2, FCRL1,
FCRL2, FCRL3, FCRL3-AS1, FCRL4, FCRL5, FCRL6, FCRLA, FCRLB, FCSK, FDFT1, FDPS, FDPSP5, FDX1, FDX2, FDXACB1, FDXR, FECH, FEM1A, FEM1AP3, FEM1B, FEM1C, FEN1, FENDRR, FER, FER1L4,
FER1L5, FER1L6, FER1L6-AS1, FERMT1, FERMT2, FERMT3, FERRY3, FES, FETUB, FEV, FEZ2, FEZF1, FEZF1-AS1, FEZF2, FFAR1, FFAR2, FFAR3, FFAR4, FGA, FGD1, FGD2, FGD3, FGD4, FGD5-AS1, FGD5P1,
FGD6, FGF1, FGF10, FGF10-AS1, FGF11, FGF12, FGF12-AS1, FGF12-AS2, FGF13, FGF13-AS1, FGF14, FGF14-AS2, FGF14-IT1, FGF16, FGF17, FGF18, FGF19, FGF2, FGF20, FGF21, FGF22, FGF23, FGF3, FGF4, FGF5,
FGF6, FGF7, FGF8, FGF9, FGFBP1, FGFBP2, FGFBP3, FGFBP3-AS1, FGFR1, FGFR1OP2, FGFR2, FGFR3, FGFR3P3, FGFR3P6, FGFR4, FGFRL1, FGGY, FGL1, FGL2, FGR, FH, FHAD1, FHAD1-AS1, FHDC1, FHIP1A,
FHIP1A-DT, FHIP1B, FHIP2A, FHIP2B, FHIT, FHL1, FHL1P1, FHL2, FHL3, FHOD1, FHOD3, FIBCD1, FIBP, FICD, FIG4, FIGLA, FIGN, FIGNL1, FIGNL2, FIGNL2-DT, FILIP1L, FIMP1, FIP1L1, FIRRE, FIRRM,
FIS1, FITM1, FITM2, FIZ1, FJX1, FKBP10, FKBP11, FKBP14, FKBP15, FKBP1A, FKBP1B, FKBP1C, FKBP2, FKBP3, FKBP4, FKBP4P6, FKBP5, FKBP7, FKBP8, FKBP9, FKBP9P1, FKBPL, FKRP, FKTN, FKTN-AS1,
FLACC1, FLAD1, FLCN, FLG-AS1, FLI1, FLII, FLJ12825, FLJ13224, FLJ16779, FLJ30679, FLJ33534, FLJ38576, FLJ40194, FLJ42393, FLJ46284, FLNA, FLNB, FLNC, FLNC-AS1, FLOT1, FLOT2, FLRT2, FLRT2-AS1, FLRT3, FLT1,
FLT1P1, FLT3, FLT3LG, FLT4, FLVCR1, FLVCR1-DT, FLVCR2, FLVCR2-AS1, FLYWCH1, FLYWCH1-AS1, FLYWCH1P1, FLYWCH2, FMC1, FMC1-LUC7L2, FMN1, FMN2, FMNL1, FMNL1-AS1, FMNL2, FMNL3, FMO1, FMO4, FMO5, FMO9P, FMOD,
FMR1, FMR1-AS1, FMR1NB, FN1, FN3K, FN3KRP, FNBP1, FNBP1L, FNBP4, FNDC1, FNDC1-AS1, FNDC1-IT1, FNDC10, FNDC11, FNDC3A, FNDC3B, FNDC4, FNDC5, FNDC9, FNIP1, FNIP2, FNTA, FNTB, FO704657.1, FOCAD,
FOCAD-AS1, FOLH1, FOLR1, FOLR1-AS1, FOLR2, FOLR3P1, FOS, FOSB, FOSL1, FOSL2, FOSL2-AS1, FOXA1, FOXA2, FOXA3, FOXB1, FOXB2, FOXC1, FOXC2, FOXD1, FOXD3, FOXD3-AS1, FOXD4, FOXE1, FOXF1, FOXF2,
FOXF2-DT, FOXG1, FOXH1, FOXI1, FOXI2, FOXJ1, FOXJ2, FOXJ3, FOXK1, FOXK2, FOXL1, FOXL2NB, FOXM1, FOXN1, FOXN2, FOXN3, FOXN3-AS1, FOXN3-AS2, FOXN3P1, FOXN4, FOXO1, FOXO1B, FOXO3, FOXO4, FOXO6-AS1,
FOXP1, FOXP2, FOXP3, FOXP4, FOXP4-AS1, FOXQ1, FOXR1, FOXRED1, FOXRED2, FOXS1, FP325332.1, FP565171.1, FPGS, FPGT, FPGT-TNNI3K, FPR1, FPR2, FPR3, FRA10AC1, FRAS1, FRAT1, FRAT2, FREM1, FREM2, FREM3,
FREY1, FRG1, FRG1-DT, FRG1BP, FRG1CP, FRG1FP, FRG1HP, FRG1JP, FRG2KP, FRK, FRMD1, FRMD3, FRMD3-AS1, FRMD4A, FRMD4B, FRMD5, FRMD6, FRMD6-AS1, FRMD8, FRMPD1, FRMPD2, FRMPD3, FRMPD4, FRRS1, FRRS1L,
FRS2, FRS3, FRY, FRYL, FRZB, FSAF1, FSBP, FSCN1, FSCN2, FSCN3, FSD1, FSD1L, FSD2, FSIP1, FSIP2, FST, FSTL1, FSTL3, FSTL4, FSTL5, FTCD, FTCD-AS1, FTCDNL1, FTH1, FTH1P10,
FTH1P2, FTH1P22, FTH1P29, FTH1P6, FTHL18P, FTL, FTLP16, FTMT, FTO, FTSJ1, FTSJ3, FTX, FUBP1, FUBP3, FUCA1, FUCA2, FUNDC1, FUNDC2, FUOM, FURIN, FUS, FUT1, FUT2, FUT3, FUT4,
FUT6, FUT7, FUT8, FUT9, FUZ, FXN, FXNP2, FXR1, FXR2, FXYD1, FXYD2, FXYD3, FXYD4, FXYD5, FXYD6, FXYD6-AS1, FXYD6-FXYD2, FXYD7, FYB1, FYB2, FYCO1, FYN, FYRD1, FYTTD1, FZD1,
FZD10, FZD10-AS1, FZD2, FZD3, FZD4, FZD4-DT, FZD5, FZD6, FZD7, FZD8, FZD9, FZR1, G0S2, G2E3, G2E3-AS1, G3BP1, G3BP2, G6PC1, G6PC3, G6PD, GAA, GAB1, GAB2, GAB3, GAB4,
GABARAP, GABARAPL1, GABARAPL2, GABARAPL3, GABBR1, GABBR2, GABPA, GABPB1, GABPB2, GABRA1, GABRA2, GABRA4, GABRA5, GABRA6, GABRB1, GABRB2, GABRB3, GABRD, GABRE, GABRG1, GABRG3, GABRP, GABRR1, GABRR2, GAD1,
GAD2, GADD45A, GADD45B, GADD45G, GADD45GIP1, GADL1, GAGE10, GAK, GAL, GAL3ST1, GAL3ST2, GAL3ST4, GALC, GALE, GALK1, GALK2, GALM, GALNS, GALNT1, GALNT10, GALNT11, GALNT12, GALNT13, GALNT14, GALNT15,
GALNT16, GALNT17, GALNT18, GALNT18-AS1, GALNT2, GALNT3, GALNT4, GALNT6, GALNT7, GALNT7-DT, GALNT8, GALNT9, GALNTL5, GALNTL6, GALP, GALR1, GALR2, GALT, GAMT, GAN, GANAB, GANC, GAP43, GAPDH, GAPDHP22,
GAPDHP34, GAPDHP50, GAPDHP74, GAPDHS, GAPLINC, GAPT, GAPVD1, GAR1, GAR1-DT, GAREM1, GAREM2, GARIN1B, GARIN2, GARIN3, GARIN3P1, GARIN5A, GARIN5B, GARNL3, GARRE1, GARS1, GART, GAS1, GAS1RR, GAS2, GAS2L1,
GAS2L1P2, GAS2L2, GAS2L3, GAS5, GAS6, GAS6-DT, GAS7, GASK1A, GASK1B, GASK1B-AS1, GAST, GATA1, GATA2, GATA3, GATA3-AS1, GATA4, GATA5, GATA6, GATA6-AS1, GATAD1, GATAD2A, GATAD2B, GATB, GATC, GATD1,
GATD1-DT, GATD3, GATM, GAU1, GBA1, GBA1LP, GBA2, GBA3, GBE1, GBF1, GBGT1, GBP1P1, GBP2, GBP3, GBP4, GBP5, GBP6, GBP7, GBX1, GBX2, GBX2-AS1, GC, GCA, GCAT, GCATP1,
GCAWKR, GCC1, GCC2, GCC2-AS1, GCDH, GCFC2, GCGR, GCH1, GCHFR, GCK, GCKR, GCLC, GCLC-AS1, GCLM, GCM2, GCN1, GCNA, GCNT1, GCNT2, GCNT2P1, GCNT3, GCNT7, GCOM1, GCSAM, GCSAML,
GCSH, GCSHP2, GCSHP5, GCSIR, GDA, GDAP1, GDAP1L1, GDAP2, GDE1, GDF1, GDF10, GDF11, GDF15, GDF2, GDF3, GDF5, GDF6, GDF7, GDF9, GDI1, GDI2, GDI2P2, GDNF, GDPD1, GDPD2,
GDPD3, GDPD4, GDPD5, GDPGP1, GEM, GEMIN2, GEMIN4, GEMIN5, GEMIN6, GEMIN7, GEMIN8, GEN1, GET1, GET3, GET4, GFAP, GFER, GFI1, GFI1B, GFM1, GFM2, GFOD1, GFOD2, GFOD3P, GFPT1,
GFPT2, GFRA1, GFRA2, GFRA3, GFRA4, GFRAL, GFUS, GFY, GGA1, GGA2, GGA3, GGACT, GGCT, GGCTP1, GGCX, GGH, GGN, GGNBP2, GGPS1, GGT1, GGT5, GGT6, GGT7, GGTA1, GGTA2P,
GGTLC1, GH1, GH2, GHDC, GHET1, GHITM, GHR, GHRH, GHRHR, GHRL, GHRLOS, GHSR, GID4, GID8, GIGYF1, GIGYF2, GIHCG, GIMAP1, GIMAP1-GIMAP5, GIMAP2, GIMAP3P, GIMAP4, GIMAP5, GIMAP6, GIMAP7,
GIMAP8, GIMD1, GIN1, GINM1, GINS1, GINS2, GINS3, GINS4, GIP, GIPC1, GIPC2, GIPC3, GIPR, GIRGL, GIT1, GIT2, GJA1, GJA3, GJA4, GJA5, GJB1, GJB2, GJB3, GJB4, GJB5,
GJB6, GJB7, GJC1, GJC2, GJC3, GJD2, GJD2-DT, GJD3, GJD4, GJD4-AS1, GK, GK2, GK3, GK5, GKAP1, GLA, GLB1, GLB1L, GLB1L2, GLB1L3, GLCCI1, GLCE, GLDC, GLDN, GLE1,
GLG1, GLI1, GLI2, GLI3, GLI4, GLIPR1, GLIPR1L1, GLIPR1L2, GLIPR2, GLIS1, GLIS2, GLIS2-AS1, GLIS3, GLIS3-AS1, GLMN, GLMP, GLO1, GLOD4, GLOD5, GLP1R, GLP2R, GLRA1, GLRA3, GLRB, GLRX,
GLRX2, GLRX3, GLRX5, GLRX5P3, GLS, GLS2, GLT1D1, GLT8D1, GLT8D2, GLTC1, GLTP, GLTPD2, GLUD1, GLUD1P2, GLUD1P3, GLUD2, GLUL, GLULP4, GLYAT, GLYATL1, GLYATL1-AS1, GLYATL2, GLYATL3, GLYCTK, GLYR1,
GM2A, GMCL1, GMCL2, GMDS, GMDS-DT, GMEB1, GMEB2, GMFB, GMFG, GMIP, GML, GMNC, GMNN, GMPPA, GMPPB, GMPR, GMPR2, GMPS, GMPSP1, GNA11, GNA12, GNA13, GNA14, GNA14-AS1, GNA15,
GNA15-DT, GNAI1, GNAI2, GNAI2P2, GNAI3, GNAL, GNAO1, GNAO1-DT, GNAQ, GNAS, GNAS-AS1, GNAT1, GNAT2, GNAZ, GNB1, GNB1-DT, GNB1L, GNB2, GNB3, GNB4, GNB5, GNE, GNG10, GNG12, GNG12-AS1,
GNG13, GNG2, GNG3, GNG4, GNG5, GNG5B, GNG7, GNG8, GNGT2, GNL1, GNL2, GNL3, GNL3L, GNL3LP1, GNLY, GNMT, GNPAT, GNPDA1, GNPDA2, GNPNAT1, GNPTAB, GNPTG, GNRH2, GNRHR2, GNS,
GOLGA1, GOLGA2, GOLGA2P1, GOLGA2P11, GOLGA2P5, GOLGA2P9, GOLGA3, GOLGA4, GOLGA4-AS1, GOLGA5, GOLGA6L7, GOLGA7, GOLGA7B, GOLGA7B-DT, GOLGA8A, GOLGA8B, GOLGA8J, GOLGB1, GOLIM4, GOLM1, GOLM2, GOLPH3, GOLPH3L, GOLT1A, GOLT1B,
GON4L, GON7, GOPC, GORAB, GORAB-AS1, GORASP1, GORASP2, GOSR1, GOSR2, GOT1, GOT1-DT, GOT1L1, GOT2, GOT2P1, GOT2P3, GP1BA, GP1BB, GP5, GP6, GP9, GPA33, GPAA1, GPALPP1, GPAM, GPANK1,
GPAT3, GPAT4, GPATCH1, GPATCH11, GPATCH2, GPATCH2L, GPATCH3, GPATCH4, GPATCH8, GPBAR1, GPBP1, GPBP1L1, GPC1, GPC1-AS1, GPC2, GPC3, GPC4, GPC5, GPC5-AS1, GPC6, GPC6-AS1, GPCPD1, GPD1, GPD1L, GPD2,
GPER1, GPHB5, GPHN, GPHRA, GPHRB, GPI, GPIHBP1, GPKOW, GPLD1, GPM6A, GPM6B, GPN1, GPN2, GPN3, GPNMB, GPR101, GPR107, GPR108, GPR12, GPR132, GPR135, GPR137, GPR137B, GPR137C, GPR139,
GPR141, GPR141BP, GPR142, GPR143, GPR146, GPR148, GPR150, GPR151, GPR153, GPR155, GPR156, GPR157, GPR158, GPR158-AS1, GPR15LG, GPR160, GPR161, GPR162, GPR166P, GPR17, GPR171, GPR173, GPR174, GPR176, GPR176-DT,
GPR179, GPR18, GPR180, GPR183, GPR19, GPR199P, GPR20, GPR21, GPR22, GPR25, GPR27, GPR3, GPR31, GPR33, GPR34, GPR35, GPR37, GPR37L1, GPR39, GPR4, GPR50-AS1, GPR55, GPR6, GPR62, GPR63,
GPR65, GPR68, GPR75, GPR75-ASB3, GPR78, GPR82, GPR83, GPR84, GPR85, GPR88, GPR89P, GPRACR, GPRASP1, GPRASP2, GPRASP3, GPRC5A, GPRC5B, GPRC5C, GPRC5D-AS1, GPRIN1, GPRIN2, GPRIN3, GPS1, GPS2, GPS2P1,
GPS2P2, GPSM1, GPSM2, GPSM3, GPT, GPT2, GPX1, GPX2, GPX3, GPX4, GPX5, GPX7, GPX8, GRAMD1A, GRAMD1B, GRAMD1C, GRAMD2A, GRAMD2B, GRAMD4, GRAMD4P8, GRAP2, GRASLND, GRB10, GRB14, GRB2,
GRB7, GREB1, GREB1L, GREB1L-AS1, GREB1L-DT, GREM1, GREM1-AS1, GREM2, GREP1, GRHL1, GRHL2, GRHL2-DT, GRHL3, GRHPR, GRIA2, GRIA3, GRIA4, GRID1, GRID1-AS2, GRID2, GRID2IP, GRIFIN, GRIK1, GRIK1-AS3, GRIK2,
GRIK3, GRIK4, GRIK5, GRIN1, GRIN2A, GRIN2B, GRIN2C, GRIN2D, GRIN3A, GRIN3B, GRINA, GRIP1, GRIP2, GRIPAP1, GRK1, GRK2, GRK3, GRK3-AS1, GRK4, GRK5, GRK5-AS1, GRK6, GRK7, GRM1, GRM2,
GRM3, GRM4, GRM5, GRM5P1, GRM6, GRM7, GRM7-AS3, GRM8, GRN, GRP, GRPEL1, GRPEL2, GRPR, GRSF1, GRTP1, GRTP1-AS1, GRWD1, GS1-204I12.4, GS1-24F4.2, GS1-279B7.1, GSAP, GSC, GSC2, GSDMA, GSDMB,
GSDMC, GSDMD, GSDME, GSE1, GSE1-AS1, GSEC, GSG1, GSG1L, GSG1L2, GSK3A, GSK3B, GSK3B-DT, GSKIP, GSN, GSN-AS1, GSPT1, GSPT2, GSR, GSS, GSTA3, GSTA4, GSTA5, GSTA9P, GSTCD, GSTK1,
GSTM1, GSTM2, GSTM3, GSTM3P1, GSTM4, GSTM5, GSTO1, GSTO2, GSTO3P, GSTP1, GSTT4, GSTZ1, GSX1, GSX2, GTF2A1, GTF2A1-AS1, GTF2A1L, GTF2A2, GTF2B, GTF2E1, GTF2E2, GTF2F1, GTF2F2, GTF2F2P2, GTF2H1,
GTF2H2C, GTF2H3, GTF2H4, GTF2H5, GTF2I, GTF2I-AS1, GTF2IP12, GTF2IP3, GTF2IP4, GTF2IRD1, GTF2IRD1P1, GTF2IRD2B, GTF2IRD2P1, GTF3A, GTF3AP2, GTF3C1, GTF3C2, GTF3C2-AS1, GTF3C2-AS2, GTF3C3, GTF3C4, GTF3C5, GTF3C6, GTPBP1, GTPBP2,
GTPBP3, GTPBP4, GTPBP6, GTPBP8, GTSCR1, GTSE1, GTSE1-DT, GTSF1, GUCA1B, GUCA2A, GUCA2B, GUCD1, GUCY1A1, GUCY1A2, GUCY1B1, GUCY1B2, GUCY2D, GUCY2GP, GUF1, GUK1, GULP1, GUSB, GUSBP1, GUSBP11, GUSBP12,
GUSBP2, GUSBP5, GVINP1, GVINP2, GVQW3, GXYLT1, GXYLT1P5, GXYLT2, GYG1, GYG1P1, GYG2, GYPA, GYPB, GYPC, GYPE, GYS1, GYS2, GZF1, GZMA, GZMB, GZMH, GZMK, GZMM, GZMOP, H1-0,
H1-1, H1-10, H1-2, H1-3, H1-4, H1-5, H1-6, H1-8, H1-9P, H2AC10P, H2AC11, H2AC12, H2AC13, H2AC14, H2AC15, H2AC16, H2AC17, H2AC20, H2AC21, H2AC25, H2AC2P, H2AC4, H2AC6, H2AC7, H2AC8

Factor: RUNX1 (RUNX family transcription factor 1)
